POLM (Homo sapiens): relations recorded in curated interaction databases

POLM interacts with ACAD8 (IntAct/BioGRID) [PMID 28514442, 33961781]; CEP55 (IntAct/BioGRID) [PMID 25416956, 31515488, 32296183]; CTAG1A (IntAct/BioGRID) [PMID 32296183]; CTAG1B (IntAct/BioGRID) [PMID 32296183]; CTU2 (IntAct/BioGRID) [PMID 28514442, 33961781]; IKZF3 (IntAct/BioGRID) [PMID 25416956]; MTUS1 (BioGRID) [PMID 33961781]; OGT (BioGRID) [PMID 32994395]; PCNA (HPRD) [PMID 11724965]; PNMA1 (IntAct/BioGRID) [PMID 25416956]; RIGI (BioGRID) [PMID 32513696]; SOX2 (BioGRID) [PMID 34732716]; UBE2C (BioGRID) [PMID 17588522]; UBE2D1 (BioGRID) [PMID 17588522]; UBE2D2 (BioGRID) [PMID 17588522]; UBE2D3 (BioGRID) [PMID 17588522]; UBE2E1 (BioGRID) [PMID 17588522]; UBE2H (BioGRID) [PMID 17588522]; USHBP1 (IntAct/BioGRID) [PMID 32296183]; YTHDC1 (BioGRID) [PMID 34048709].